MP_CURLY_TAIL
Mus musculus, MSigDB 2026.2.Mm, Mammalian Phenotype Ontology

a loop or corkscrew-like curl in the tail

Exact source: MP:0003051

Members (57):
- Fgf9 (fibroblast growth factor 9)
- Plagl1 (pleiomorphic adenoma gene-like 1)
- Vangl2 (VANGL planar cell polarity 2)
- Sestd1 (SEC14 and spectrin domains 1)
- Pole4 (polymerase (DNA-directed), epsilon 4 (p12 subunit))
- Noto (notochord homeobox)
- Scrib (scribbled planar cell polarity)
- Grhl2 (grainyhead like transcription factor 2)
- Grhl3 (grainyhead like transcription factor 3)
- Rpl5 (ribosomal protein L5)
- Rps7 (ribosomal protein S7)
- Zic2 (zinc finger protein of the cerebellum 2)
- Ift140 (intraflagellar transport 140)
- Chuk (conserved helix-loop-helix ubiquitous kinase)
- Bmper (BMP-binding endothelial regulator)
- Tcf15 (transcription factor 15)
- Meox1 (mesenchyme homeobox 1)
- Axin2 (axin 2)
- Fat4 (FAT atypical cadherin 4)
- Dlg1 (discs large MAGUK scaffold protein 1)
- Celsr1 (cadherin, EGF LAG seven-pass G-type receptor 1)
- Irf6 (interferon regulatory factor 6)
- Tcea1 (transcription elongation factor A (SII) 1)
- Sox11 (SRY (sex determining region Y)-box 11)
- Sc5d (sterol-C5-desaturase)
- Scd2 (stearoyl-Coenzyme A desaturase 2)
- Rpl38 (ribosomal protein L38)
- Zeb1 (zinc finger E-box binding homeobox 1)
- Porcn (porcupine O-acyltransferase)
- Mdfi (MyoD family inhibitor)
- Fgfr2 (fibroblast growth factor receptor 2)
- Cyp26a1 (cytochrome P450, family 26, subfamily a, polypeptide 1)
- Cep57 (centrosomal protein 57)
- Traf3ip1
- Psen1 (presenilin 1)
- Traf4 (TNF receptor associated factor 4)
- Crkl (Crk like proto-oncogene, adaptor protein)
- Apaf1 (apoptotic peptidase activating factor 1)
- Fgf3 (fibroblast growth factor 3)
- Aebp1 (AE binding protein 1)
- Lama5 (laminin, alpha 5)
- Bmp10 (bone morphogenetic protein 10)
- T (brachyury, T-box transcription factor T)
- Kdm2b (lysine (K)-specific demethylase 2B)
- Glce (glucuronyl C5-epimerase)
- Dll3 (delta like canonical Notch ligand 3)
- Dchs1 (dachsous cadherin related 1)
- Lrp6 (low density lipoprotein receptor-related protein 6)
- Rc3h1 (RING CCCH (C3H) domains 1)
- Pax3 (paired box 3)
- Fkbp8 (FK506 binding protein 8)
- Dync2i1 (dynein 2 intermediate chain 1)
- Fzd3 (frizzled class receptor 3)
- Plxnb2 (plexin B2)
- Mysm1 (myb-like, SWIRM and MPN domains 1)
- F2r (coagulation factor II thrombin receptor)
- Tbx1 (T-box 1)
